Organism: Mus musculus
Source: miEAA, MNDR mature

microRNAs (13):
mmu-miR-200c-3p, mmu-miR-101a-3p, mmu-miR-200b-5p, mmu-miR-375-3p, mmu-miR-101a-5p, mmu-miR-101c, mmu-miR-200a-3p, mmu-miR-101b-5p, mmu-miR-802-5p, mmu-miR-101b-3p, mmu-miR-200c-5p, mmu-miR-200b-3p, mmu-miR-200a-5p

microRNA set: type 2 diabetes mellitus
